respiratory system blood vessel
Mus musculus, Alliance of Genome Resources curated wild-type expression

Identifier: EMAPA:35731
Parent terms: is a respiratory system vascular element
Child terms with annotated genes: trachea blood vessel (6)
Aspect: anatomical structure

Genes expressed here (1):
- Hspg2 (perlecan (heparan sulfate proteoglycan 2)): (TS28, immunohistochemistry) PMID:9337134

Further genes annotated to more specific terms (6):
- Axl (AXL receptor tyrosine kinase)
- Mmp17 (matrix metallopeptidase 17)
- Efemp2 (epidermal growth factor-containing fibulin-like extracellular matrix protein 2)
- Pecam1 (platelet/endothelial cell adhesion molecule 1)
- Casp12 (caspase 12)
- Fzd6 (frizzled class receptor 6)
